periorbital edema
Homo sapiens, Harmonizome dataset HPO Gene-Disease Associations

Edema affecting the region situated around the orbit of the eye. (Human Phenotype Ontology, HP_0100539)

Link: http://compbio.charite.de/hpoweb/showterm?id=HP:0100539
Set type: phenotype
Association: gene-phenotype associations by mapping disease genes to disease phenotypes
Measurement: association by data aggregation

Genes (35):
- CAMTA1 (calmodulin binding transcription activator 1)
- FOXG1 (forkhead box G1)
- PRTN3 (proteinase 3)
- SUMF1 (sulfatase modifying factor 1)
- BAZ1B (bromodomain adjacent to zinc finger domain 1B)
- RIN2 (Ras and Rab interactor 2)
- ABCD3 (ATP binding cassette subfamily D member 3)
- SMCHD1 (structural maintenance of chromosomes flexible hinge domain containing 1)
- SOX18 (SRY-box transcription factor 18)
- CLIP2 (CAP-Gly domain containing linker protein 2)
- PEX5 (peroxisomal biogenesis factor 5)
- TBL2 (transducin beta like 2)
- LIMK1 (LIM domain kinase 1)
- HLA-DPB1 (major histocompatibility complex, class II, DP beta 1)
- FRG1 (FSHD region gene 1)
- CCBE1 (collagen and calcium binding EGF domains 1)
- SETBP1 (SET binding protein 1)
- DUX4 (double homeobox 4)
- GNPTAB (N-acetylglucosamine-1-phosphate transferase subunits alpha and beta)
- ELN (elastin)
- ADAMTS2 (ADAM metallopeptidase with thrombospondin type 1 motif 2)
- ACTB (actin beta)
- SHANK3 (SH3 and multiple ankyrin repeat domains 3)
- GTF2I (general transcription factor IIi)
- RFC2 (replication factor C subunit 2)
- ANTXR1 (ANTXR cell adhesion molecule 1)
- PTPN22 (protein tyrosine phosphatase non-receptor type 22)
- GTF2IRD1 (GTF2I repeat domain containing 1)
- CTLA4 (cytotoxic T-lymphocyte associated protein 4)
- KCTD1 (potassium channel tetramerization domain containing 1)
- ACTG1 (actin gamma 1)
- ABCC9 (ATP binding cassette subfamily C member 9)
- TNFRSF1A (TNF receptor superfamily member 1A)
- MYD88 (MYD88 innate immune signal transduction adaptor)
- AIP (AHR interacting HSP90 co-chaperone)
